# lipoate synthase activity

Organism: Drosophila melanogaster
Source: Gene Ontology annotations
Aspect: molecular function
Evidence codes: IBA biological aspect of ancestor; IEA electronic annotation; ISS sequence or structural similarity

Catalysis of the reaction: [[Fe-S] cluster scaffold protein carrying a second [4Fe-4S]2+ cluster] + N(6)-octanoyl-L-lysyl-[protein] + 2 oxidized [2Fe-2S]-[ferredoxin] + 2 S-adenosyl-L-methionine + 4 H+ = [[Fe-S] cluster scaffold protein] + N(6)-[(R)-dihydrolipoyl]-L-lysyl-[protein] + 4 Fe3+ + 2 hydrogen sulfide + 2 5'-deoxyadenosine + 2 L-methionine + 2 reduced [2Fe-2S]-[ferredoxin].

Genes annotated directly (1):
- Las (Lipoic acid synthase): enables, IEA; ISS; IBA

Identifier: GO:0016992
Synonyms: lipoic acid synthase
Parent terms: is a sulfurtransferase activity
